# MKN7

Organism: Homo sapiens
Source: Harmonizome dataset GDSC Cell Line Gene Expression Profiles
Set type: cell line
Association: gene-cell line associations by differential expression of gene across cell lines
Measurement: gene expression by microarray

A immortal human stomach-derived cell line cell that has the characteristics: c-erbB-2 expressing gastric adenocarcinoma. Differentiated type. (Cell Line Ontology, CLO_0050805)

High expression (205):
PIAS1, FOLR1, ZG16, CDKN2B, ALPP, HSD3B1, ADAMTS12, KDM1A, SLC17A5, JPH2, NECTIN2, CYBRD1, LRRC61, TWSG1, PEPD, ERCC6, MED1, H2BC9, CTH, SLC7A7, KCNJ15, NEURL1, CLDN6, MYL7, IRF9,
ALPG, CCDC51, CALB1, ANKRD13C-DT, XPA, SLC15A2, BTN3A3, OSR2, COL4A4, CDK12, PSG5, CDA, CHKA, POP4, PCBP1, ZNF302, H2BC4, CDK5RAP1, UPK2, SLC7A10, C4BPB, KCNK15, MYH11, PCYOX1, CYTH3,
RDX, PSG9, GMPR2, SDF4, PTPRR, IFIT2, NPPB, CDC50A, SAMHD1, DNMT3L, UQCRFS1, FNTB, PSG6, PRDX6, PVR, CPNE1, PSG3, PDE6A, RHOBTB3, SOCS5, DAG1, PTTG1IP, ATRN, IFIT3, ZNF146,
H2BC5, MYD88, LAPTM4A, OLR1, PINK1, PSG2, NFE2L3, NMU, SPTBN1, CHMP5, TRPC4AP, PPP2R3A, INPPL1, IFIT1, LAMA3, ADAMTSL4, F3, PLAAT2, RASAL2, H2BC7, ZNF557, BTN3A2, DAPK1, CREB3, CHMP1B,
ATP6V1B1, PRRG1, TRIP10, RSAD2, TINAGL1, STARD3, BAGE, GSTT1, H1-2, PKP2, H2BC6, OAS3, C1GALT1, MFAP3L, LRRC42, KLHDC2, ADAM10, ICOSLG, PLEKHA2, ATP11A, TIMP2, CLIP4, COL4A3, SAMD9, RIGI,
HACD2, NFS1, PEX3, ZBTB25, H2BC10, FZD2, CEBPG, TSC1, SIGLEC6, OAS2, GDE1, ZNF165, TMEM160, GRAMD2B, RALA, MANBA, TNNC1, TOLLIP, GJA5, H3C10, PLAAT3, UBA2, PGAP3, CALB2, GALT,
KIF22, EXD2, TRIM5, PTGES, IFIH1, DTNB, MOB3B, HEG1, SPTAN1, GREB1L, GSTT2, TDRD7, EDEM2, H2AC6, LY6G6C, ALDH3B1, H2AC8, KDM4D, TM2D1, GARRE1, PPME1, CRISP3, HLA-F, FPR1, ERBB2,
NAT1, PSG1, ACE2, PCNX1, MX2, DYNLRB1, H2AC14, F11R, INHBA, ADGRE1, SLC50A1, FBXO2, TPTE, BTN3A1, MAP2K1, DHRS1, SGPP1, CTSV, H4C8, PPT1, RIPK2, PSG7, ZNF701, ITCH, B4GALT4,
ARFRP1, SYNJ2BP, TCP11L1, ZNF226, HSPB8

Low expression (286):
ZNF263 CS S100A12 KEL CLASP1 STRA6 GRIA3 NQO1 CREBL2 RPS6 CSHL1 ZNF324 MLX SHMT2 PCDHGA10 SLC1A4 FOLH1 BUD31 DIMT1 FADS2 B4GALNT1 PGLYRP4 FMO3 LGSN SLC22A8
ARL3 LMF2 SECISBP2 CD84 POLR2D CYP24A1 CBFB P2RX2 PCDH12 UIMC1 BAZ1B HNF4G ARPP19 ELAPOR1 TRPS1 FOXL1 CCNJL CNPY2 TSFM PIP5K1B HCRTR1 SNAPC2 ZSCAN18 CCL11 CACNA1G
IL33R STARD7 C7 NEU1 PPP2R2B TXNL4A INSL6 GFAP PRPF38B SPATA6 SLC44A4 INHBE GABPB2 SLC2A5 COL10A1 ZBTB3 SMG7-AS1 VWF CDC42SE1 CRIP2 KCTD7 HNRNPK HPD FOXE3 ZBED1
CNGB1 SF1 WWOX FOXD2 ALDOB RAB3GAP1 SEC14L4 AANAT CPSF4 ZIC3 ZNF324B PTBP1 VPS13A RXYLT1 STAG1 LINC00312 CCDC70 TNKS KLRA1P ABCC8 PAPOLA BATF3 EFNB1 MCM7 CRYBB1
ATP5F1B ARSF MTMR9 PDE6G PA2G4 EIF3L ABCA4 SSRP1 DUT CAMK1D TAF6 TAF7 CCDC57 CAPN3 RGS17 ZNF207 XCR1 RAPGEF3 ZNF516 ST8SIA5 AQP9 NIPA2 TRAP1 POU3F3 PCGF3
ST8SIA1 CTDP1 GPR173 RPA1 MCRS1 CCNI KCNJ3 ACTR3 SNX19 TMX4 STC2 CYP2C9 DDX24 EEF2 HNF4A HAPLN1 ZNF80 NABP2 IL13 AP1S1 TIPRL FKBP11 ACRV1 SCAF11 PRPF8
GDF3 GZMM TDRD1 PCOLCE PYCARD SPIB CEACAM8 RGS14 PROP1 PELI2 LIMK2 PPY ZCCHC8 BCL9 PRG4 CCL25 ZNF384 ARHGDIA IAPP NHLRC2 KCNJ6 ITGA4 FBN2 SLC7A4 ZBTB17
ANGPTL2 LOC145678 ZNF214 CTSG PGLYRP1 SLC28A1 PRAMEF10 WFDC1 PNLIPRP2 PLEKHJ1 OSBPL8 GUCY1A1 FGA AMHR2 DKK2 NEFM ING3 ATOH1 SH2D3C CDK4 DAB1 GH1 PNLIPRP1 GDI2 PHB2
WDR3 CAMK1G SLC6A11 PDS5A HMGN5 URB2 CLEC10A SLC66A2 CIB2 MYB ASPA PRKCG NTSR1 ESYT1 PLA1A HDGFL3 USP13 SNX3 FZD10 SIRPB1 KCNMB1 MUS81 SLC35E3 BLTP2 FKBP4
SYNE1 TIMM10 RORB LAMTOR5 NRXN3 ADARB2 TIAM1 ADAM30 GLRA2 ADAM5 GALR3 TPI1 TNNC2 NUDT4 SHLD2 ATP5MC2 SLC28A2 FN3K LBR CD247 TTTY2 SERPINC1 ACP5 AKR1D1 CTBP1
RPS5 SLTM SUCLG1 NPM1 CLCC1 CCNE2 TNFSF12 PUDP TRIM28 DICER1 IMP4 CDK5R1 RWDD1 KLK2 PPP3CB BCOR EXOSC1 USP22 HAND2-AS1 CD96 RPE65 COL4A2 ARID5A PCSK5 PYHIN1
XYLB ARF5 MATR3 SRRT MAF TUBAL3 BTAF1 GUCY1A2 RPL3 CLEC11A NXPE3
